Organism: Mus musculus
Source: Mouse Genome Informatics, Mammalian Phenotype annotations of single-gene genotypes

Genes whose perturbation gives this phenotype (9):
- Tiparp (TCDD-inducible poly(ADP-ribose) polymerase): Tiparp<Gt(ROSA)79Sor>/Tiparp<Gt(ROSA)79Sor> PMID:19056881
- Prkaa1 (protein kinase, AMP-activated, alpha 1 catalytic subunit): Prkaa1<tm1Sbj>/Prkaa1<tm1Sbj> PMID:35459945
- Gpr149 (G protein-coupled receptor 149): Gpr149<tm1.1Zuk>/Gpr149<tm1.1Zuk> PMID:19887567
- Tgfbr3l (transforming growth factor, beta receptor III-like): Tgfbr3l<em2Djb>/Tgfbr3l<em2Djb> PMID:34910520
- Esr1 (estrogen receptor 1 (alpha)): Esr1<tm1Geog>/Esr1<tm1Geog> PMID:18339713
- Amh (anti-Mullerian hormone): Amh<tm1Bhr>/Amh<tm1Bhr> PMID:10579345
- Eef2k (eukaryotic elongation factor-2 kinase): Eef2k<tm1Agry>/Eef2k<tm1Agry> PMID:24582807
- Gnrhr (gonadotropin releasing hormone receptor): Gnrhr<tm1.1Bhr>/Gnrhr<tm1.1Bhr> PMID:22918878
- Agpat1 (1-acylglycerol-3-phosphate O-acyltransferase 1): Agpat1<tm1Garg>/Agpat1<tm1Garg> PMID:28973305

Phenotype: increased tertiary ovarian follicle number
greater than normal numbers of the ovarian follicle in which the primary oocyte attains its full size and is surrounded by an extracellular glycoprotein layer (zona pellucida) that separates it from a peripheral layer of follicular cells permeated by one or more fluid-filled antra; the primary oocyte occupies the cumulus oophorus while the theca of the follicle develops into internal and external layers
Identifier: MP:0011128
Synonyms: increased antral follicle number; increased folliculus ovaricus tertiarius number; increased folliculus ovaricus vesiculosus number; increased Graafian follicle number; increased vesicular follicle of ovary number; increased vesicular ovarian follicle number
Parent terms: is a abnormal tertiary ovarian follicle number
